Endothelial cell, Bladder
Homo sapiens, CellMarker 2.0

Cell Ontology: CL:0000115
Papers: Morphometric and quantitative immunohistochemical analysis of disease-related changes in the upper (suburothelial) lamina propria of the human bladder dome. PloS one 2015 (PMID 25973881) | Single-Cell Transcriptomic Map of the Human and Mouse Bladders. Journal of the American Society of Nephrology : JASN 2019 (PMID 31462402)
Tissue: Bladder
Condition: normal

Marker genes (5):
- CD34 (CD34 molecule): experiment (PMID 25973881)
- CDH5 (cadherin 5): experiment (PMID 31462402)
- PECAM1 (platelet and endothelial cell adhesion molecule 1): experiment (PMID 31462402)
- SELE (selectin E): experiment (PMID 31462402)
- VCAM1 (vascular cell adhesion molecule 1): experiment (PMID 31462402)
